Relations of Homo sapiens REPS2 in curated interaction databases, through Pathway Commons

REPS2 interacts with AAK1 (BioGRID) [PMID 36736316]; ACVR2A (HPRD) [PMID 11882656]; AMPH (BioGRID) [PMID 18647389]; AP2A1 (BioGRID/HPRD) [PMID 10764745, 12775724]; AP2M1 (IntAct/BioGRID) [PMID 28514442, 33961781]; AR (BIND/BioGRID) [PMID 15604093]; ASAP1 (HPRD) [PMID 12149250]; ASAP2 (HPRD) [PMID 12149250]; BIN1 (IntAct) [PMID 18647389]; BMP2K (BioGRID) [PMID 36736316]; CCNB1 (HPRD) [PMID 12775724]; CDK1 (BioGRID/HPRD) [PMID 10764745, 12775724]; CDK5RAP2 (HPRD) [PMID 15184881]; CHORDC1 (IntAct/BioGRID) [PMID 26496610]; CSNK2A2 (IntAct/BioGRID) [PMID 26496610]; EPN1 (IntAct/BioGRID/HPRD) [PMID 9422736, 10557078, 10764745, 12775724, 15809337]; EPS15 (BioGRID/HPRD) [PMID 10393179]; GNL2 (BioGRID) [PMID 26344197]; GRB2 (IntAct/BioGRID/HPRD) [PMID 9422736, 10393179, 18647389]; H1-5 (IntAct/BioGRID) [PMID 30021884]; H3-4 (IntAct/BioGRID) [PMID 30021884]; ITSN1 (IntAct) [PMID 35914814]; MAGEA9 (BioGRID) [PMID 33961781]; MAGEA9B (BioGRID) [PMID 33961781]; MYO6 (BioGRID) [PMID 26950368].
REPS2 interacts with NUMB (HPRD) [PMID 12775724]; PRMT7 (IntAct/BioGRID) [PMID 26496610]; PXN (HPRD) [PMID 12149250]; RALA (HPRD) [PMID 9422736]; RALB (HPRD) [PMID 9422736]; RALBP1 (IntAct/BioGRID/HPRD) [PMID 9395447, 9422736, 11882656, 12775724, 28514442, 33961781 and 1 more]; RELA (HPRD) [PMID 15184881]; REPS1 (IntAct/BioGRID/HPRD) [PMID 9422736, 28514442, 33961781]; SFN (IntAct) [PMID 18647389]; SH3GL2 (BIND) [PMID 14737190]; SYNJ2BP (HPRD) [PMID 11882656]; TRAPPC2L (IntAct/BioGRID) [PMID 21827752, 33961781]; UGGT1 (IntAct/BioGRID) [PMID 26496610]; VIRMA (BioGRID) [PMID 29507755]; YWHAB (IntAct) [PMID 18647389]; YWHAH (IntAct) [PMID 18647389]; YWHAZ (IntAct) [PMID 18647389].